negative regulation of phosphate metabolic process
Gallus gallus, Gene Ontology annotations

Any process that stops, prevents, or reduces the frequency, rate or extent of the chemical reactions and pathways involving phosphates.

Identifier: GO:0045936
Synonyms: down regulation of phosphate metabolic process; down-regulation of phosphate metabolic process; downregulation of phosphate metabolic process; negative regulation of phosphate metabolism
Parent terms: is a negative regulation of metabolic process
Regulates: negatively regulates phosphate-containing compound metabolic process
Child terms with annotated genes: negative regulation of dephosphorylation (2); negative regulation of phosphorylation (9)
Aspect: biological process
Evidence codes: IEA electronic annotation

Genes annotated directly (1):
- EPM2A (epilepsy, progressive myoclonus type 2A, Lafora disease (laforin)): involved in, IEA

Further genes annotated to more specific terms (10):
- AIDA (axin interactor, dorsalization associated)
- CHP1 (calcineurin like EF-hand protein 1)
- DNAJC3 (DnaJ heat shock protein family (Hsp40) member C3)
- HSPB1 (heat shock protein family B (small) member 1)
- INPP5K (inositol polyphosphate-5-phosphatase K)
- MMP2 (matrix metallopeptidase 2)
- PDCD4 (programmed cell death 4)
- PTK2 (protein tyrosine kinase 2)
- PTPRJ (protein tyrosine phosphatase, receptor type J)
- THY1 (Thy-1 cell surface antigen)
